histone H3K9 trimethyltransferase activity
Homo sapiens, Gene Ontology annotations

Catalysis of the reaction: L-lysyl9-[histone H3] + 3 S-adenosyl-L-methionine = 3 H+ + N6,N6,N6-trimethyl-L-lysyl9-[histone H3] + 3 S-adenosyl-L-homocysteine. This reaction is the successive addition of three methyl groups to the unmethylated lysine residue at position 9 of histone H3, producing histone H3K9me3.

Identifier: GO:0140949
Synonyms: histone H3K9 mono/di/trimethylase activity; histone H3K9 trimethylase activity; histone lysine N-trimethyltransferase activity (H3-K9 specific)
Parent terms: is a histone H3K9 methyltransferase activity
Aspect: molecular function
Evidence codes: IDA direct assay; IEA electronic annotation; ISS sequence or structural similarity

Genes annotated directly (5):
- EHMT1 (euchromatic histone lysine methyltransferase 1): enables, ISS (part of negative regulation of white fat cell differentiation; occurs in chromatin); ISS (part of brown fat cell differentiation; occurs in chromatin)
- SUV39H2 (SUV39H2 histone lysine methyltransferase): enables, IDA PMID:10949293; IEA
- SETDB1 (SET domain bifurcated histone lysine methyltransferase 1): enables, IDA PMID:14536086
- SUV39H1 (SUV39H1 histone lysine methyltransferase): enables, IDA (part of heterochromatin organization; has input UniProtKB:P68431) PMID:10949293; IDA PMID:10949293; IDA (part of heterochromatin formation; occurs in heterochromatin) PMID:10949293; IEA
- PRDM9 (PR/SET domain 9): enables, IEA; ISS
